Gene set: SYK
Species: Homo sapiens
Database: Harmonizome dataset Kinase Library Tyrosine Kinome Atlas
Description: spleen tyrosine kinase. This gene encodes a member of the family of non-receptor type Tyr protein kinases. This protein is widely expressed in hematopoietic cells and is involved in coupling activated immunoreceptors to downstream signaling events that mediate diverse cellular responses, including proliferation, differentiation, and phagocytosis. It is thought to be a modulator of epithelial cell growth and a potential tumour suppressor in human breast carcinomas. Alternatively spliced transcript variants encoding different isoforms have been found for this gene. [provided by RefSeq, Mar 2010] (NCBI Entrez Gene Database, 6850)
Set type: kinase
Association: substrate-kinase associations from high-thorughput and low-thoroughput phosphoproteomics data
Measurement: protein expression by mass spectrometry

Genes (100):
- RNF2 (ring finger protein 2)
- DPF2 (double PHD fingers 2)
- THEMIS2 (thymocyte selection associated family member 2)
- POLR1A (RNA polymerase I subunit A)
- LCP2 (lymphocyte cytosolic protein 2)
- LRBA (LPS responsive beige-like anchor protein)
- PELP1 (proline, glutamate and leucine rich protein 1)
- MLEC (malectin)
- IPO8 (importin 8)
- ARID4B (AT-rich interaction domain 4B)
- F5 (coagulation factor V)
- ZNF598 (zinc finger protein 598, E3 ubiquitin ligase)
- SF3A3 (splicing factor 3a subunit 3)
- CEP43 (centrosomal protein 43)
- PDCD5 (programmed cell death 5)
- SH3BP2 (SH3 domain binding protein 2)
- HBS1L (HBS1 like translational GTPase)
- YEATS2 (YEATS domain containing 2)
- EPB41L5 (erythrocyte membrane protein band 4.1 like 5)
- ARAP3 (ArfGAP with RhoGAP domain, ankyrin repeat and PH domain 3)
- MCEMP1 (mast cell expressed membrane protein 1)
- BYSL (bystin like)
- PRKACB (protein kinase cAMP-activated catalytic subunit beta)
- NAPG (NSF attachment protein gamma)
- PRRC2B (proline rich coiled-coil 2B)
- UBR4 (ubiquitin protein ligase E3 component n-recognin 4)
- MCC (MCC regulator of Wnt signaling pathway)
- C9orf78 (chromosome 9 open reading frame 78)
- SHD (Src homology 2 domain containing transforming protein D)
- SPTLC2 (serine palmitoyltransferase long chain base subunit 2)
- GPATCH11 (G-patch domain containing 11)
- LNPEP (leucyl and cystinyl aminopeptidase)
- NAALADL2 (N-acetylated alpha-linked acidic dipeptidase like 2)
- GOLIM4 (golgi integral membrane protein 4)
- ZNF326 (zinc finger protein 326)
- PRRG1 (proline rich and Gla domain 1)
- ABCC2 (ATP binding cassette subfamily C member 2)
- CDK5RAP2 (CDK5 regulatory subunit associated protein 2)
- PDS5B (PDS5 cohesin associated factor B)
- IKZF3 (IKAROS family zinc finger 3)
- RABL6 (RAB, member RAS oncogene family like 6)
- POMGNT1 (protein O-linked mannose N-acetylglucosaminyltransferase 1 (beta 1,2-))
- GUCY1B1 (guanylate cyclase 1 soluble subunit beta 1)
- FAM107B (family with sequence similarity 107 member B)
- COPB2 (coat protein complex I subunit beta 2)
- DYNC1LI2 (dynein cytoplasmic 1 light intermediate chain 2)
- PTPN7 (protein tyrosine phosphatase non-receptor type 7)
- ZSCAN25 (zinc finger and SCAN domain containing 25)
- LSM14B (LSM family member 14B)
- STEAP1 (STEAP family member 1)
- ARHGEF40 (Rho guanine nucleotide exchange factor 40)
- CD79A (CD79a molecule)
- TRAF3IP2 (TRAF3 interacting protein 2)
- DYNC1LI1 (dynein cytoplasmic 1 light intermediate chain 1)
- ARHGAP35 (Rho GTPase activating protein 35)
- FUNDC1 (FUN14 domain containing 1)
- PDZK1IP1 (PDZK1 interacting protein 1)
- DPH6 (diphthamine biosynthesis 6)
- SLCO3A1 (solute carrier organic anion transporter family member 3A1)
- PGRMC2 (progesterone receptor membrane component 2)
- CHD1 (chromodomain helicase DNA binding protein 1)
- PLD1 (phospholipase D1)
- LAX1 (lymphocyte transmembrane adaptor 1)
- RBM25 (RNA binding motif protein 25)
- RAD17 (RAD17 checkpoint clamp loader component)
- HTATSF1 (HIV-1 Tat specific factor 1)
- RPL10 (ribosomal protein L10)
- CENPE (centromere protein E)
- HAVCR2 (hepatitis A virus cellular receptor 2)
- FHOD1 (formin homology 2 domain containing 1)
- TRIP11 (thyroid hormone receptor interactor 11)
- ARHGAP5 (Rho GTPase activating protein 5)
- CLPX (caseinolytic mitochondrial matrix peptidase chaperone subunit X)
- BLNK (B cell linker)
- DAPP1 (dual adaptor of phosphotyrosine and 3-phosphoinositides 1)
- PARD6B (par-6 family cell polarity regulator beta)
- TWF1 (twinfilin actin binding protein 1)
- FHIT (fragile histidine triad diadenosine triphosphatase)
- MAGED2 (MAGE family member D2)
- GAB3 (GRB2 associated binding protein 3)
- CFAP97 (cilia and flagella associated protein 97)
- CLNS1A (chloride nucleotide-sensitive channel 1A)
- DDX41 (DEAD-box helicase 41)
- HNRNPLL (heterogeneous nuclear ribonucleoprotein L like)
- PRNP (prion protein (Kanno blood group))
- CKAP4 (cytoskeleton associated protein 4)
- TASOR (transcription activation suppressor)
- PDCD4 (programmed cell death 4)
- SH2D1B (SH2 domain containing 1B)
- PSMC3 (proteasome 26S subunit, ATPase 3)
- C2CD2L (C2CD2 like)
- STAP2 (signal transducing adaptor family member 2)
- ZRANB2 (zinc finger RANBP2-type containing 2)
- DMAP1 (DNA methyltransferase 1 associated protein 1)
- SLC4A1AP (solute carrier family 4 member 1 adaptor protein)
- ACOX1 (acyl-CoA oxidase 1)
- CEP68 (centrosomal protein 68)
- SHE (Src homology 2 domain containing E)
- RABGAP1L (RAB GTPase activating protein 1 like)
- GAPT (GRB2 binding adaptor protein, transmembrane)
